GO0008612 peptidyl lysine modification to hypusine
Homo sapiens, miEAA, miRWalk GO mature

microRNAs (13):
hsa-miR-331-3p, hsa-miR-186-5p, hsa-miR-7-5p, hsa-miR-25-3p, hsa-miR-99a-5p, hsa-miR-642a-5p, hsa-miR-181b-5p, hsa-miR-769-5p, hsa-miR-100-5p, hsa-miR-106b-5p, hsa-miR-423-3p, hsa-miR-877-5p, hsa-miR-296-3p
